Organism: Homo sapiens
Source: MSigDB 2026.2.Hs, GO biological process

Members (7):
ADIPOQ, PRKAA2, APPL1, APPL2, ADIPOR2, CSNK2B, ADIPOR1

Gene list: GOBP_ADIPONECTIN_ACTIVATED_SIGNALING_PATHWAY
adiponectin-activated signaling pathway
Exact source: GO:0033211
